Organism: Homo sapiens
Source: Enrichr library DisGeNET
Set type: genes associated with a disease
Resource: https://www.disgenet.org

Genes (61):
- ANXA6 (annexin A6)
- APP (amyloid beta precursor protein)
- ARID5B (AT-rich interaction domain 5B)
- ATM (ATM serine/threonine kinase)
- ATR (ATR checkpoint kinase)
- BBS1 (Bardet-Biedl syndrome 1)
- BBS10 (Bardet-Biedl syndrome 10)
- BBS12 (Bardet-Biedl syndrome 12)
- BRCA1 (BRCA1 DNA repair associated)
- CDKN1A (cyclin dependent kinase inhibitor 1A)
- CDKN2A (cyclin dependent kinase inhibitor 2A)
- CHEK2 (checkpoint kinase 2)
- COL11A2 (collagen type XI alpha 2 chain)
- CXCL8 (C-X-C motif chemokine ligand 8)
- ERG (ETS transcription factor ERG)
- FANCB (FA complementation group B)
- FANCD2 (FA complementation group D2)
- FANCF (FA complementation group F)
- H2AX (H2A.X variant histone)
- IDH1 (isocitrate dehydrogenase (NADP(+)) 1)
- IGF1R (insulin like growth factor 1 receptor)
- IKZF1 (IKAROS family zinc finger 1)
- IL2 (interleukin 2)
- IL5 (interleukin 5)
- KMT2A (lysine methyltransferase 2A)
- KPNA2 (karyopherin subunit alpha 2)
- LIG4 (DNA ligase 4)
- MCPH1 (microcephalin 1)
- MDM2 (MDM2 proto-oncogene)
- MIB1 (MIB E3 ubiquitin protein ligase 1)
- MKKS (MKKS centrosomal shuttling protein)
- MRE11 (MRE11 double strand break repair nuclease)
- MYC (MYC proto-oncogene, bHLH transcription factor)
- NBN (nibrin)
- NHEJ1 (non-homologous end joining factor 1)
- NLRP2 (NLR family pyrin domain containing 2)
- NME1 (NME/NM23 nucleoside diphosphate kinase 1)
- PARP1 (poly(ADP-ribose) polymerase 1)
- PECAM1 (platelet and endothelial cell adhesion molecule 1)
- PHGDH (phosphoglycerate dehydrogenase)
- PTEN (phosphatase and tensin homolog)
- RAD50 (RAD50 double strand break repair protein)
- SIRT1 (sirtuin 1)
- SLC12A9 (solute carrier family 12 member 9)
- SMC1A (structural maintenance of chromosomes 1A)
- TBPL1 (TATA-box binding protein like 1)
- TERF1 (telomeric repeat binding factor 1)
- TERF2 (telomeric repeat binding factor 2)
- TERT (telomerase reverse transcriptase)
- TMED3 (transmembrane p24 trafficking protein 3)
- TMPRSS2 (transmembrane serine protease 2)
- TP53 (tumor protein p53)
- TRBV20OR9-2 (T cell receptor beta variable 20/OR9-2 (non-functional))
- TRH (thyrotropin releasing hormone)
- TTC8 (tetratricopeptide repeat domain 8)
- UBASH3B (ubiquitin associated and SH3 domain containing B)
- VEGFA (vascular endothelial growth factor A)
- XRCC3 (X-ray repair cross complementing 3)
- XRCC6 (X-ray repair cross complementing 6)
- XRCC6P5 (X-ray repair cross complementing 6 pseudogene 5)
- XRS (X-ray sensitivity)

Set: Nijmegen Breakage Syndrome
